Organism: Mus musculus
Source: Enrichr library MGI Mammalian Phenotype Level 4 2024
Set type: genes associated with a phenotype
Resource: http://www.informatics.jax.org/

Genes (410):
Macroh2a2, Ociad1, Hikeshi, Hyal1, Hddc3, Col1a1, Ffar3, Fuz, Bst2, Alkbh1, Gjb1, Chchd2, Zc3hav1l, Ift88, Egfr, Sharpin, Rbbp4, Atl3, Mycn, Spta1, Eloa, Mfsd2a, Rpl12, Mtfmt, Cthrc1,
Larp1, Wnt5a, Aebp1, Pja1, Crkl, Gal3st1, Garem1, Atp7b, Il9, Serpinc1, Pign, Hoxa4, C3, Megf8, Irf2bp2, Duox2, Ssr1, Dbn1, Esrp2, Acox1, Wipi1, Top2a, Dnaaf3, Cndp2, Trim37,
Tph2, Drgx, Lefty2, Plin1, Meis1, Sidt2, Sbf1, Chsy1, Igf1r, Bcs1l, Lpp, Extl3, G0s2, Tfr2, Rpe, Npc1, Spred2, Col3a1, Mfsd1, Pdk2, Bcl2l12, Spp1, Erap1, Kcnh8, Gpc1,
Asic3, Arf6, Tle4, Ikbkg, Pdzk1, Kat8, Gstz1, Spi1, Slc47a1, Nme1-nme2, Mks1, Apex1, Grik5, Pemt, Gpr83, Adnp2, Pptc7, Krt72, Fbrsl1, Mmut, Pole2, Cxadr, Cyp7a1, Pdss1, Msi2,
Crlf2, Ubr2, Tspan32, Chd2, Pck1, Pax6, Sema6c, Dnah5, Luc7l, Tgfb1, Sra1, Cln8, Adgrl4, Mrtfb, Ppt2, Gata1, Lrp1, Irag1, Slc37a1, Sfn, Onecut2, Lingo2, Pex5, Elovl6, Plcb1,
Mdm2, Gsk3b, Lefty1, Slc13a5, Cwc22, Zrsr2, Clcnka, Dram1, Ahr, Abhd6, Abca5, Slc10a1, Rbm10, Ebf2, B9d1, Myh10, Zic3, Mir122, Il9r, Bsg, Rb1, Pank1, Cfc1, Gbe1, Grn,
Pebp1, Foxn1, Ramp2, Hprt1, Ercc4, Rela, Gp2, Ncoa5, Safb, Rttn, Loricrin, Ms4a7, Gapvd1, Hs3st3b1, Cln3, Aldob, Naa10, Vhl, Mllt10, Fgf20, Ccbe1, Dnmbp, Tnn, Wdhd1, Pof1b,
Arb2a, Sugp1, Ccdc39, Fam167a, Wars1, Camk1d, Cebpa, Vrk3, Man2b1, Ptcd2, Pex2, Pkd2, Muc5b, Aif1l, Nt5c2, Atg5, Epha3, Gprc5b, Agpat2, Unc119, Nr1h4, Acan, Aspscr1, Pkhd1, Cd36,
Dnah11, Abhd17c, Ubtf, Adrb2, Soat1, Nup210, Fgd5, Mmp21, Rbm22, Ncoa6, Dync1li1, Nab2, Plxna4, Gramd2a, Glmp, Fbn2, Rac2, Fah, Padi4, Arhgef2, Epha6, Ppp1r15b, Gdf1, Akap13, Plg,
Lpl, Mllt6, Pitx2, Jarid2, Chst2, Abcg8, Ppme1, Lrp6, Foxp3, Pfkm, Nlrp3, Zc3h8, Sod1, Trim61, Etv6, Gch1, Slc40a1, Gna15, Socs1, Ebf1, Rbp1, Gla, Flt4, Asah1, Adar,
Pdcd7, Unc93b1, Il6, Ada, Rb1cc1, Sowaha, Ubqln4, Kif9, Trp53inp2, Psap, Socs3, C1ORF127, Meis2, Id3, Wdr11, Lgals3, Btbd18, Ddx6, Pde5a, Sidt1, Cnot7, Polr1b, Maf, Sox21, Abcb10,
MORC2, Nos1, Inha, Txnrd2, Tmem132b, Pdlim7, Rigi, Jup, Trap1, Atp8b1, Malrd1, Trappc1, Pstpip1, Rad17, Agl, Mat1a, Klrb1, Gls2, Hexb, Anks6, Fstl3, Rab39b, Ppt1, Bicc1, Ythdf3,
Opa3, Mfsd8, Slc29a3, Cacna1c, Sfmbt2, Daw1, Pdgfc, Scp2, Phkb, Rdx, Lrrtm2, Acbd5, Cth, Timm13, Hint2, Sec24d, Kcnn4, Chmp2b, Neil1, Amfr, Ntrk2, Irx6, Rxfp2, Fmo5, Smarca4,
TAAR8, Dcaf8, Cdh11, Rrm2b, Nodal, Tmod3, Reg3a, Jak1, Tbl1xr1, Nrsn2, Emb, Nucb1, Cdk12, Zbtb16, Plin4, Hbb, Krt18, Cyp4v3, C1qtnf1, Bmp5, Ccn3, Ndfip1, Hacd3, Ifng, Rnd2,
Cfap45, Hmbs, Lipa, Afdn, Bmpr1b, Nckap1l, Il17ra, Clasp1, Meis3, Thbs1, Bhmt, Golga2, Rbm3, Psme4, Cnot3, Sh3pxd2a, Wdfy3, Invs, Tgfbr2, Alad, Mtap, Shank1, Ppp4r3b, Otc, Bco2,
Abcb4, Odad3, Hnf1a, Asxl1, ZNF236, Enkur, Hif1an, Gjb4, Fech, Hgf, Cd1d1, Arg1, Gnmt, Iglon5, Crbn, Tmed6, Scmh1, Bbs4, Lyz1, Sptbn1, Pkdcc, Nos3, Phkg1, Zfp36l2, Sik3,
Ltb, Ptgs2, Clrn1, Jag1, Casp8, Pank4, Acvr2b, Rel, Mapk8ip1, Dancr

Gene set: Abnormal Liver Morphology MP:0000598
